Organism: Homo sapiens
Source: Enrichr library CCLE Proteomics 2020
Set type: proteins with high abundance in a cell line or tissue by mass spectrometry
Resource: https://portals.broadinstitute.org/ccle

Genes (492):
ABCB5, ABCB6, ABCD3, ACAA2, ACACB, ACADS, ACAT1, ACBD5, ACBD7, ACOT13, ACOT8, ACOX3, ADAMTSL4, ADCK1, AFG1L, AGL, AKAP8, ALDH1L2, ALDH9A1, ALKBH1, AMBRA1, AMPD2, ANGPTL4, ANKMY2, ANKRD26,
APOC1, ATF4, ATF6, ATP2B1, ATP5F1B, ATP5F1E, ATP5IF1, ATP5ME, ATP5PD, ATP5PF, AURKAIP1, AZI2, B3GAT3, B9D1, BANF1, BET1L, BLMH, BLZF1, BMAL2, BRD10, BTD, BTN2A1, C1RL, C1S, C2CD5,
C4A, C8orf82, CACHD1, CALHM2, CALR, CAT, CCAR2, CCDC32, CCDC51, CCDC91, CCNT2, CD58, CDK10, CDKN2C, CES1, CHCHD3, CHGB, CLCC1, CLPB, CLTCL1, CMAS, CMC1, CMTM6, CNPY2, CNTNAP1,
CNTROB, COA3, COL22A1, COLEC10, COLEC11, COMP, COQ8B, COX14, COX5A, COX5B, COX6A1, COX6B1, COX7A2, COX7C, COXFA4, CPQ, CRCP, CREB5, CREBBP, CREG1, CRISPLD2, CSNK2B, CSPG4, CT45A1, CT47A1,
CTBS, CUL9, DARS2, DBT, DCAF6, DDR2, DGKZ, DHX30, DIPK1A, DNAJB14, DNAJB2, DNAJC14, DNAJC25, DNM1L, DNTT, DOCK3, E2F4, ECH1, EDRF1, EEA1, EEF2K, EFNA1, ELOA, EP300, ERC1,
ERGIC2, ERGIC3, ERP29, ESPN, ETFB, ETFBKMT, ETFRF1, ETNK1, EXOSC8, EXTL2, F8, FADS1, FAM110C, FAM194C, FASTK, FBF1, FBLN2, FBN1, FBXL2, FBXL8, FBXO2, FDX2, FICD, FKBP10, FKBP2,
FNDC3A, FOXC2, FSIP2, FTL, FYN, FZD4, G6PC3, GALC, GCC2, GCLM, GFM2, GID4, GID8, GIPC3, GLB1, GLIS3, GLMN, GLT8D2, GNPTAB, GNPTG, GOLGA2, GOLGA3, GOLIM4, GOLT1B, GORASP1,
GPCPD1, GPX7, GRAMD1B, GREM1, GSKIP, GTF2H5, GTPBP8, HAX1, HERPUD1, HHIPL2, HRAS, HRH1, HS2ST1, HSD17B4, HSDL2, HSPD1, HSPE1, ICAM5, IFRD1, IFT20, IGF1R, IGF2, IGF2R, IL37, INTS13,
IPO8, ISCA1, ISL2, ITGA5, ITPA, ITPR1, ITPR2, JAGN1, JMJD8, KCNH7, KCP, KIF7, KLHDC7B, KLHL26, LAMB2, LARP7, LDHB, LMTK3, LONP2, LRP1, LRP12, LRP8, LRPAP1, LRRC8D, LTBP1,
LTBP4, LY6K, LYPD3, LYRM9, LZTFL1, MAGEA10, MAGEA4, MAGEA8, MAGEA9, MAGEB2, MAGEC1, MAGEC2, MAN1A2, MAN2B1, MAN2B2, MAVS, MCTP2, MED13L, MED20, METRNL, MFAP2, MFN1, MFN2, MICOS13, MINPP1,
MMP9, MOS, MRPL15, MRPL2, MRPL32, MRPL40, MRPL52, MRPS10, MRPS14, MRPS18A, MRPS35, MSANTD2, MSLN, MSRB2, MSRB3, MT-ND2, MTERF1, MTRF1, MUC21, NABP1, NCOA2, NCR3LG1, NDUFAB1, NDUFAF5, NDUFB10,
NEK1, NEK3, NFE2L2, NFIL3, NFKBIA, NFS1, NGRN, NID2, NISCH, NLRP2, NME4, NNMT, NOL3, NPR3, NPTN, NR2C1, NRAS, NRBF2, NSUN3, NUCB1, NUCB2, NUDT12, NXF2, NXT1, OLFML2A,
OLR1, OXLD1, OXSM, P4HTM, PC, PCNX1, PCOLCE, PDF, PDHA1, PDHB, PDK1, PDPR, PER1, PEX10, PEX12, PEX2, PHF21A, PHYH, PIK3IP1, PIR, PITPNM1, PLA2G2D, PLAUR, PLBD1, PLEKHA3,
PLEKHG4, PLIN2, PMPCA, PMPCB, PNPLA6, POFUT1, POFUT2, POGLUT1, POLG, POLR3D, POMT2, PON1, PON3, PPIG, PPOX, PPP1R3D, PPP4R2, PPT2, PRAF2, PRDX3, PRDX5, PRF1, PRKCSH, PSMC4, PSMC5,
PTPN22, PTPRS, PTRHD1, PYROXD1, PYROXD2, RAB13, RANBP10, RAPGEF2, RAPGEF4, RDH16, RECK, RFXANK, RHBDD3, RHOT2, RING1, RMDN1, RMND5A, RNF17, RNF20, RNFT1, RTCA, RTN4IP1, S100A5, SACM1L, SARM1,
SARS2, SCAP, SCYL3, SELENOM, SGIP1, SGSM2, SHANK1, SIDT2, SIPA1, SLC22A5, SLC25A20, SLC25A33, SLC30A7, SLC33A1, SLC33A2, SLC39A10, SLC39A14, SLC39A6, SLC46A3, SLC60A2, SLC6A9, SLC7A2, SLPI, SMARCA2, SNAP25,
SNAP91, SNTB2, SNX21, SNX29, SORCS2, SPART, SPTA1, SREBF1, SRGAP3, ST3GAL2, STXBP6, SUOX, SUSD5, TCEA3, TCEAL2, TCHH, TCP11L1, TCTN2, TFDP2, TGFBR3, TGOLN2, THBS3, THNSL1, THY1, TIAM2,
TIMM8A, TLL1, TM2D1, TM2D3, TM7SF2, TM7SF3, TMEM120A, TMEM129, TMEM143, TMEM219, TMEM223, TMEM230, TMEM231, TMF1, TMPPE, TNKS, TNKS2, TNXB, TOMM70, TP53BP1, TRIM35, TRIM4, TRIP10, TRIP11, TUSC3,
TUT1, TYROBP, UBE2J2, UNC45B, UQCC6, UQCRB, UQCRC1, UQCRC2, UQCRH, USE1, USP11, USP19, UST, VCP, VEZT, VLDLR, WARS2, WASH6P, WDR26, WDR37, WFS1, XPR1, YARS2, YBEY, YME1L1,
YPEL5, ZBED4, ZCCHC2, ZCCHC24, ZEB1, ZFPL1, ZFYVE9, ZNF251, ZNF331, ZNF446, ZNF562, ZNF564, ZNF655, ZNF658, ZNF808, ZNF816, ZNHIT6

Gene set: NCIH838 LUNG TenPx16
